Fanconi Syndrome
Homo sapiens, Harmonizome dataset CTD Gene-Disease Associations

A renal tubular transport disease of the proximal renal tubes characterized by glucosuria, phosphaturia, generalized aminoaciduria and HCO3 wasting. (Human Disease Ontology, DOID_1062)

Link: http://ctdbase.org/detail.go?type=disease&acc=MESH:D005198
Set type: disease
Association: gene-disease associations by manual literature curation
Measurement: association by literature curation

Genes (60):
GATM, GPX3, SLC2A2, SLC34A1, BCL2, TNF, BCL2L1, CASP3, IFNG, MPO, IL6, RELA, VEGFA, JUN, HMOX1, RB1, CAT, BAX, STAT3, CASP9, DDIT3, NFKB1, ABCC2, ABCB1, NFKBIA,
PARP1, TCF7L2, KLF4, MYC, CDKN1B, B2M, ICAM1, CDK6, MMP9, FAS, ALB, CASP8, CDK4, PTGS2, TGFB1, IL1B, BID, ALAS2, NOS3, ATF3, CHD1, TP53, UGT1A1, CYP2C9, IL12A,
NOS2, ID2, CD44, SLC22A2, ADAMTS1, BIRC5, TYMS, CDKN1A, FOS, CCL2
